# Map7d1

Organism: Mus musculus
Source: miEAA, miRTarBase mature

microRNAs (7):
mmu-miR-101a-3p, mmu-miR-3060-3p, mmu-miR-101b-3p, mmu-miR-23a-3p, mmu-miR-144-3p, mmu-miR-23b-3p, mmu-miR-7b-5p
